SH4
Homo sapiens, Harmonizome dataset CCLE Cell Line Gene CNV Profiles

Set type: cell line
Association: gene-cell line associations by copy number variation of gene across cell lines
Measurement: copy number variation by microarray

High copy number (42):
- RTP5 (receptor transporter protein 5 (putative))
- PDCD1 (programmed cell death 1)
- NAIP (NLR family apoptosis inhibitory protein)
- GUSBP9 (GUSB pseudogene 9)
- NEU4 (neuraminidase 4)
- PLCB1 (phospholipase C beta 1)
- D2HGDH (D-2-hydroxyglutarate dehydrogenase)
- EPHA1-AS1 (EPHA1 antisense RNA 1)
- GAL3ST2 (galactose-3-O-sulfotransferase 2)
- IDO2 (indoleamine 2,3-dioxygenase 2)
- KANSL1-AS1 (KANSL1 antisense RNA 1)
- SLC22A15 (solute carrier family 22 member 15)
- KANSL1 (KAT8 regulatory NSL complex subunit 1)
- SYCP1 (synaptonemal complex protein 1)
- FAM47C (family with sequence similarity 47 member C)
- STH (saitohin)
- PRB2 (proline rich protein BstNI subfamily 2)
- DISC1 (DISC1 scaffold protein)
- XK (X-linked Kx blood group antigen, Kell and VPS13A binding protein)
- CYBB (cytochrome b-245 beta chain)
- DYNLT3 (dynein light chain Tctex-type 3)
- FAM86B3P (family with sequence similarity 86 member B3, pseudogene)
- PRB1 (proline rich protein BstNI subfamily 1)
- FAM47A (family with sequence similarity 47 member A)
- TSNAX-DISC1 (TSNAX-DISC1 readthrough (NMD candidate))
- SRPX (sushi repeat containing protein X-linked)
- OTC (ornithine transcarbamylase)
- TMEM47 (transmembrane protein 47)
- MAGEB16 (MAGE family member B16)
- LINC01281 (long independently transcribed non-coding RNA 1281)
- H2AP (H2A.P histone)
- RPGR (retinitis pigmentosa GTPase regulator)
- FAM47B (family with sequence similarity 47 member B)
- CFAP47 (cilia and flagella associated protein 47)
- MUC4 (mucin 4, cell surface associated)
- DUSP21 (dual specificity phosphatase 21)
- MAOB (monoamine oxidase B)
- MID1IP1 (MID1 interacting protein 1)
- MAOA (monoamine oxidase A)
- PPP1R2C (PPP1R2 family member C)
- GPR82 (G protein-coupled receptor 82)
- GPR34 (G protein-coupled receptor 34)

Low copy number (665):
UST, SERPINA7, RNF13, SYN3, LGSN, RTL4, CSGALNACT1, PTP4A1, CD109, EEF1A1, SLC17A5, KHDC3L, OOEP, DDX43, CGAS, MTO1, DPPA5, KHDC1, SLC25A51P1, HIVEP3, MIR30A, MIR30C2, OGFRL1, SDHAF4, FAM135A,
MIR548A2, PHF3, COX7A2, COL12A1, LOC100506804, MIR4282, KCNQ5-AS1, KHDC1L, LMBRD1, LINC00472, COL9A1, CDC50A, SENP6, SMAP1, SIM1, TPBG, IBTK, RIPPLY2, CYB5R4, IRAK1BP1, HMGN3-AS1, HMGN3, ELOVL4, LCA5, TBX18,
HTR1B, POU3F2, TENT5A, PRSS35, RWDD2A, PGM3, MRAP2, CCNC, PRDM13, PHIP, SAP30L-AS1, POU6F2, MIR3692, HEY2, C6orf58, LOC643623, HDDC2, RNF146, MTCL3, KIAA0408, RSPO3, MYO6, SMPDL3A, FABP7, CLVS2,
TRPM1, MAS1, RNF217-AS1, FBXL4, IMPG1, NDUFAF4, COQ3, PNISR, MCHR2-AS1, MCHR2, HINT3, SNAP91, TRMT11, CEP162, TSTD3P, MIR4643, DOP1A, GJA1, CENPW, MIR2113, MIR4466, NT5E, TTK, ECHDC1, STX7,
ATG5, PNLDC1, MRPL18, TCP1, SNORA29, SNORA20, LOC729603, AIRN, ACAT2, LOC100129518, SERINC1, RNF217, ADGRL3, MMS22L, MANEA, TAAR5, TAAR3P, SLC18B1, SNORA33, SNORD100, SNORD101, RPS12, LINC00326, TAAR6, TAAR8,
SERAC1, GTF2H5, MIR4465, USP45, SNORD50B, SNHG5, SNORD50A, ME1, SYNCRIP, FILIP1, UBE3D, TCF21, LINC01312, VNN3P, VNN2, MIR3662, MTFR2, BCLAF1, POPDC3, LIN28B-AS1, NMBR, TMEM242, GJA10, CASP8AP2, PNRC1,
SRSF12, PM20D2, GABRR1, LYRM2, PEX3, ADAT2, MDN1, FUCA2, SNX14, HYMAI, SF3B5, MIR3668, MTRES1, WTAP, LPAL2, HSF2, TMEM244, SNORD115-4, ARHGAP18, LOC100132735, NHSL1-AS1, CCDC28A, CITED2, FHL5, UFL1,
TAAR1, TAAR2, B3GAT2, TAAR9, SYNJ2-IT1, FAXC, SLC22A3, DYNLT1, MIR3918, MYCT1, SYTL3, MTRF1L, FBXO5, VIP, RRAGD, OSTCP1, VNN1, LINC01010, ALDH8A1, PRDM1, HMGA1P7, SLC2A12, POPDC1-AS1, LIN28B, LOC645434,
VTA1, LINC01621, LOC285740, LTV1, MIR4464, UBE2J1, SLC22A1, SLC35D3, IL22RA2, TFB1M, CLDN20, OLIG3, NOX3, HACE1, DCPH1, RMND1, LINC01277, ZBTB2, QRSL1, CRYBG1, SMLR1, RNGTT, IGF2R, SNX9, COL19A1,
SNORD115-6, LOC100507462, REPS1, ABRACL, LOC100130476, GPR63, AKAP12, TMEM181, PBOV1, EZR, TAGAP, ULBP3, RAET1K, RAET1G, RAET1E, ULBP1, ULBP2, LRP11, MYB, SLC35A1, RARS2, AKIRIN2, SPACA1, LINC01590, ADGRG6,
PLG, TPD52L1, ZC2HC1B, LINC01013, MGAM, THEMIS, LOC100506085, NHEG1, CCN2, OR2A4, CTAGE9, STX11, ENPP1, HTR1E, MAP3K7, AGPAT4-IT1, ARG1, RTN4IP1, CGA, GJB7, IYD, SLC22A2, LOC100287632, BRD7P3, PLN,
VGLL2, NUS1, SNORD115-7, BEND3, NUP43, PERP, LOC100128176, HEBP2, MIR3145, RFX6, SOD2, AHI1-DT, ECT2L, TNFAIP3, NBPF4, HECA, FUT9, PPIL4, SYNJ2, RGS17, CNR1, GALNT10, RSPH3, ASCC3, RAET1L,
RAET1E-AS1, AGPAT4, ANKRD6, TBPL1, PDE7B, EPHA7, BCKDHB, RAB32, KATNBL1P6, ORC3, MAP3K4, SH3BGRL2, PLAGL1, ASF1A, RFPL4B, MED23, LOC153910, LOC285762, IL20RA, TUBE1, FAM229B, CCN6, ENPP3, CNKSR3, TIAM2,
AMD1, GTF3C6, RPF2, SMIM8, SLC60A2, GPR6, TRAF3IP2, TRAF3IP2-AS1, DDO, SLC22A16, SAMD3, RSPH4A, TSPYL4, ZUP1, KPNA5, FAM162B, GPRC6A, HS3ST5, AHI1, COL10A1, NT5DC1, SEC63, KATNA1, ZC3H12D, SUMO4,
GINM1, EPM2A, FNDC1, PCMT1, TBC1D32, ARFGEF3, CALHM6, CALHM5, PDSS2, PHACTR2, CFAP206, LAMA4, MCM9, PEX7, FBXO30, AKAP7, GSTM2P1, SLC16A10, MIR548B, REV3L, CDC40, ZBTB24, PPIL6, MICAL1, SMPD2,
CD164, LINC02901, RWDD1, TSG1, NR2E1, OSTM1, TPI1P3, CDK19, TAB2, FRK, CCDC170, TSPYL1, CALHM4, HBS1L, CEP57L1, SESN1, POPDC1, ZNF292, ADGB, MECP2, HIVEP2, SCAF8, CCDC162P, NHSL1, L3MBTL3,
SNORD115-8, LOC100422737, GOPC, DCBLD1, FAM184A, SNX3, MARCKS, MROCKI, HDAC2, LOC100507557, TRAPPC3L, OPRM1, C6orf163, TULP4, L1CAM, MIR718, IRAK1, MIR3202-1, MIR3202-2, MAN1A1, EPB41L2, ARMC2, IFNGR1, FYN, LINC00222,
STXBP5, KLHL32, ESR1, CAHM, PLEKHG1, GRM1, MIR767, MIR105-2, MIR105-1, LINC00602, RAB39B, CLIC2, FUNDC2, CMC4, MTCP1, BRCC3, PLXNA3, LAGE3, FAM50A, GDI1, ATP6AP1, SLC10A3, DNASE1L1, TAFAZZIN, SNORA70,
RPL10, TMEM187, FIG4, MAGEA1, ZNF275, BGN, MAP3K5, AK9, METTL24, AIG1, BACH2, MTUS2, DKFZp451B082, IPCEF1, GABRQ, LPA, CDCA7L, TBXT, PRR18, SFT2D1, LOC100289495, MPC1, CTAG2, RENBP, AVPR2,
ARHGAP4, NAA10, PDZD4, HCFC1, SSR4, MIR1913, PACRG-AS1, PKIB, AFG1L, DSE, MIR3939, FOXO3, SMIM9, SLC35F1, IKBKG, FAM3A, G6PD, ABCD1, BCAP31, PNCK, SRPK3, OPN1LW, IDH3G, PLXNB3, DUSP9,
RPS6KA2-IT1, ZFP92, SHPRH, MAGEA8, PPP1R14C, GRM8, LATS1, TBP, PDCD2, PSMB1, GPR31, WASF1, CRYBB3, FATE1, MTMR1, LOC154449, MIR4644, DLL1, MTM1, FAM120B, SAMD5, GABRR2, C6orf118, SNORA56, SNORA36A,
MIR664B, CETN2, MAGEA3, ARID1B, LINC00473, C6orf120, PHF10, DYNLT2, SLC6A8, CCNQ, LAMA2, ERMARD, TREX2, MIR2114, RNASET2, EOLA2-DT, CEP43, TCP10L3, CNGA2, MIR4330, GPR50, VMA21, HMGB3, ZDHHC14, IDS,
DKC1, MAGEA12, MAGEA10, MAGEA4, MIR452, EYA4, LINC00242, F8, TKTL1, TEX28, EMD, EOLA2, PREP, EOLA1, EOLA1-DT, MAST4, DACT2, CD99L2, TCP10L2, MAP7, ROS1, GAB3, LOC100533997, MAGEA5P, UTRN,
THBS2, LUZP2, OPN1MW, OPN1MW2, KHDRBS2, SNORD115-5, SNORD115-12, SNORD115-9, CEP85L, CRYBB2, LINC02880, TMEM200A, CSAG1, GABRE, KIAA1671, MIR1912, MIR1911, MIR764, MIR1298, MIR1264, MIR448, SNORA35, LUZP4, IL13RA2, HPS4,
SRRD, ASPHD2, TFIP11, LINC00574, VBP1, SOBP, ATP2B3, TMEM185A, MAGEA11, SNORD115-10, FMR1, FMR1-AS1, PASD1, PRRG3, MPP1, INTS6L, SPANXB1, SMIM10L2A, ZNF449, SNORD61, MAP7D3, FHL1, HTATSF1, ARHGEF6, BRS3,
MIR934, CD40LG, MN1, PDE10A, CRYBA4, CRYBB1, MIR548J, CCR6, ADGRG4, TTLL2, KCNQ5, SNORD109B, SNORD109A, FMR1NB, HGC6.3, SLITRK4, MAGEC3, LDOC1, SPANXC, AFDN-DT, RBMX, SLC9A6, MMGT1, GPR101, LINC00892,
MAGEC2, SCML4, UTP14A, RAB33A, ZDHHC9, AFDN, CNTNAP3, UBL4A, HAUS7, XBP1, MIR3199-2, MIR3199-1, PITPNB, CCDC117, C22orf31
